GO term: structural constituent of cytoskeleton
Species: Saccharomyces cerevisiae S288C
Database: Gene Ontology annotations
Description: The action of a molecule that contributes to the structural integrity of a cytoskeletal structure.
Identifier: GO:0005200
Parent terms: is a structural molecule activity
Aspect: molecular function
Evidence codes: IBA biological aspect of ancestor; IDA direct assay; IEA electronic annotation; IMP mutant phenotype; IPI physical interaction; NAS non-traceable author statement

Genes annotated directly (19):
- JNM1 (Jnm1p): enables, IDA PMID:9658168
- ARP1 (actin-related protein 1): enables, IDA PMID:9658168
- SPC29 (Spc29p): enables, IEA
- TUB1 (alpha-tubulin TUB1): enables, IEA; IBA
- ARP10 (Arp10p): enables, IPI with ARP1 PMID:16291862; IPI with JNM1 PMID:16291862; IPI with NIP100 PMID:16291862
- SPC42 (Spc42p): enables, IMP PMID:9215630
- CDC11 (septin CDC11): enables, IDA PMID:18550837; IDA PMID:22144691; IDA PMID:29321251
- ACT1 (actin): enables, IDA PMID:6217414; IBA
- TUB4 (gamma-tubulin): enables, IMP PMID:8557744
- FIN1 (Fin1p): enables, IDA PMID:11929974
- CDC10 (septin CDC10): enables, IDA PMID:18550837; IDA PMID:22144691; IDA PMID:29321251
- SHS1 (septin SHS1): enables, IDA PMID:22144691; IMP PMID:22144691; IDA PMID:29321251
- CDC3 (septin CDC3): enables, IDA PMID:18550837; IDA PMID:22144691; IDA PMID:29321251
- CNM67 (Cnm67p): enables, IMP PMID:11514632
- SPC110 (Spc110p): enables, IMP PMID:7503995; IBA
- MHP1 (Mhp1p): enables, IDA PMID:9855114
- CDC12 (septin CDC12): enables, IDA PMID:18550837; IDA PMID:22144691; IDA PMID:29321251
- TUB3 (alpha-tubulin TUB3): enables, IMP PMID:10793159; IEA; IBA
- TUB2 (beta-tubulin): enables, IDA PMID:9488492; IEA; IBA

Complexes and other annotated entities (5):
- Spindle pole body central plaque complex: enables, NAS PMID:15872084
- Septin complex: enables, NAS PMID:12665577
- Gamma tubulin small complex: enables, NAS PMID:24161932
- Spindle pole body intermediate layer 2 complex: enables, NAS PMID:15872084
- Tubulin alpha-beta heterodimeric complex, TUB1 variant: enables, IMP PMID:21888381
